VIP+ SMOC1+ Layer 1-5 GABAergic Neuron CL0000617
Homo sapiens, Enrichr library Azimuth Cell Types 2021

Set type: marker genes of a cell type
Resource: https://azimuth.hubmapconsortium.org/

Genes (10):
CHRNA2, CNR1, GULP1, LRP1B, NPR3, SHISA9, SLC22A3, SMOC1, TAC3, VIP
